Organism: Macaca mulatta
Source: Gene Ontology annotations
Aspect: biological process
Evidence codes: IEA electronic annotation

Genes annotated directly (1):
- FOXF2 (forkhead box F2): involved in, IEA

Further genes annotated to more specific terms (23):
- BIRC2 (baculoviral IAP repeat containing 2)
- CEP63 (centrosomal protein 63)
- CUL3 (cullin 3)
- DDX3X (DEAD-box helicase 3 X-linked)
- GABARAP (GABA type A receptor-associated protein)
- GPS2 (G protein pathway suppressor 2)
- KCTD10 (potassium channel tetramerization domain containing 10)
- MARCHF7 (membrane associated ring-CH-type finger 7)
- NOD2 (nucleotide binding oligomerization domain containing 2)
- PLAA (phospholipase A2 activating protein)
- PPIA (peptidylprolyl isomerase A)
- PRKN (parkin RBR E3 ubiquitin protein ligase)
- PTPN22 (protein tyrosine phosphatase non-receptor type 22)
- RIPK2 (receptor interacting serine/threonine kinase 2)
- SPSB4 (splA/ryanodine receptor domain and SOCS box containing 4)
- STK33 (serine/threonine kinase 33)
- STK4 (serine/threonine kinase 4)
- TCF25 (transcription factor 25)
- TRIM44 (tripartite motif containing 44)
- TTC36 (tetratricopeptide repeat domain 36)
- UBE2N (ubiquitin conjugating enzyme E2 N)
- UBE2V2 (ubiquitin conjugating enzyme E2 V2)
- XIAP (X-linked inhibitor of apoptosis)

GO term: regulation of protein polyubiquitination
Any process that modulates the frequency, rate or extent of protein polyubiquitination.
Identifier: GO:1902914
Synonyms: regulation of protein polyubiquitinylation; regulation of protein polyubiquitylation
Parent terms: is a regulation of protein ubiquitination
Regulates: regulates protein polyubiquitination
Child terms with annotated genes: regulation of protein K48-linked ubiquitination (5); regulation of protein K63-linked ubiquitination (12); regulation of protein linear polyubiquitination (3); negative regulation of protein polyubiquitination (8); positive regulation of protein polyubiquitination (14)
